Organism: Mus musculus
Source: miEAA, miRPathDB GO Biological process mature

microRNAs (2):
mmu-miR-3964 mmu-miR-501-5p

microRNA set: endocytosis
